PMC2841835__F1
Homo sapiens, Harmonizome dataset PFOCR Pathway Figure Associations 2023

Host defence signaling pathways in Caenorhabditis elegans model (Pathway Figure Optical Character Recognition, )

Study: PMC2841835
Link: https://pfocr.wikipathways.org/figures/PMC2841835__F1.html
Set type: pathway

Genes (8):
AKT1, AKT2, DAPK1, PDK1, RACK1, SGK1, TPH1, XBP1
